Neural progenitor cell, Midbrain
Mus musculus, CellMarker 2.0

Cell Ontology: CL:0011020
Papers: Transcriptional Profiling of Xenogeneic Transplants: Examining Human Pluripotent Stem Cell-Derived Grafts in the Rodent Brain. Stem cell reports 2019 (PMID 31680060)
Tissue: Midbrain
Condition: normal

Marker genes (6):
- Calb1 (calbindin 1): experiment (PMID 31680060)
- En1 (engrailed 1): experiment (PMID 31680060)
- Kcnj6 (potassium inwardly-rectifying channel, subfamily J, member 6): reported as GIRK2; experiment (PMID 31680060)
- Nr4a2 (nuclear receptor subfamily 4, group A, member 2): experiment (PMID 31680060)
- Otx2 (orthodenticle homeobox 2): experiment (PMID 31680060)
- Pitx3 (paired-like homeodomain transcription factor 3): experiment (PMID 31680060)
